Organism: Homo sapiens
Source: ChEA3 tissue library, lung
Content: genes co-expressed with the factor in samples of this tissue

Co-expressed genes (300):
RP5-882O7.4, RPL9P25, R3HDM2P2, RPL21P38, HNRNPA1P56, AC104634.3, RP11-224O19.5, RP11-93O14.1, RP3-452M16.1, EEF1B2P5, RP11-275I14.2, RP11-304C16.3, RP11-478C6.4, RP11-8P13.1, ARL5AP4, TUBAP4, BPIFA3, EDDM3DP, OR6M1, CTD-2224J9.4, PKMP4, OR1AB1P, CYP2AB1P, SPDYE17, C9orf153,
RP4-533D7.3, RP11-736I10.2, TMSB10P2, PABPN1L, YWHAZP7, AC104451.2, C12orf71, CTD-3131K8.1, EQTN, ACTR3P2, RP11-289K10.1, CTB-2L9.1, TAS2R4, PTGES3P3, HMGN2P4, RP11-152C15.1, AF224669.3, AC069063.2, RP11-193E15.4, HMGN2P9, ARMH3, SUPT20HL1, RP11-85G20.2, MMP21, RP11-466F5.4,
SNTG2, SFT2D3, FTLP5, CTA-313A17.3, RPS15AP5, ATP8A2P3, RP11-57G10.1, RP11-536P16.5, FRG2C, RP11-480N24.4, CTC-360J11.4, RP3-323K23.3, AC007563.4, RP1-181J22.1, F8A2, RP11-283C24.2, HAO2, RPS27P25, SPDYE15, PRAMEF33, RP11-192C21.1, RP11-613H2.2, YWHAEP5, RP11-597D13.7, RP11-85G20.1,
HLA-DRB2, SHLD2P2, AC008065.1, NTAN1P2, RP5-1174J21.2, RPL10P14, RPL9P3, CH17-264B6.4, TGFBR3L, RP11-175B9.2, PRAMENP, RP1-152L7.9, MORF4L1P1, MON1A, OR7A17, RP11-343H5.4, RP11-30K9.1, RPL21P24, RP11-269M20.1, RPS4XP11, AC104389.32, POU3F1, AC004980.9, RP11-73B8.1, RP11-120J4.1,
RP11-407P2.1, HNRNPKP1, RP11-734E19.1, GAPDHP71, EEF1DP1, PPP1R3E, UNC93B6, KRT17P4, PRDM12, CLIC1P1, NOL3, RPL21P110, LRRC37A7P, GAPDHP23, SPDYE3, MT1H, PSMD10P2, PELI3, AP001052.1, ZNF17, RP11-129B9.1, PMS2P5, USE1, ADAMTS13, AL022397.1,
KRT26, LYL1, ALDOAP1, AC017079.4, POU4F2, FTLP2, CTD-2349B8.1, NUDC, CDK4P1, G6PC1, CFAP95, CCDC74BP1, KCNIP3, AC008694.3, DUX4L9, PPP1R2B, RP11-415K20.1, TGM6, RP11-144L1.8, CTD-2301A4.3, DYNLL1P3, MCRS1, CTD-3035D6.1, PROP1, VN1R87P,
DUSP8P2, RP11-191L9.5, LLNLF-136C3.1, NF1P7, RP1-142F18.2, SLC25A6P1, RP11-290L1.6, OR52E3P, DPPA5, GSTA10P, MED15P6, U40455.1, OR4G11P, GPR45, REXO1L8P, TNRC18P3, PYGM, CYP1D1P, AC026271.5, RP11-51O6.1, RP11-451M19.2, RP1-22N22.1, AC019178.3, DUSP8P1, AL354828.2,
ACTR3BP6, PCDH8P1, RP11-175B9.3, HNRNPKP4, NLRP4, RP5-837O21.2, AC073465.3, RP11-54D18.2, MTMR14, GARIN1B, HMGN2P17, THAP12P6, SPATA31D1, SC22CB-1E7.1, TMEM252, RP11-9D8.1, RP11-266L9.4, RP11-529H20.3, TUBA5P, RP11-114H23.3, GAPDHP31, RP11-417L14.1, MEIOSIN, CTD-3236F5.1, RP11-1223D19.5,
PPIAP14, IQCF3, LDHAP3, CELA2A, SLC22A7, RP11-333A23.2, RLIMP2, RP11-140L24.3, NDUFA9, CCDC179, RP11-321N4.5, POU3F3, LA16C-17H1.3, HLA-U, KRT8P24, RP4-791K14.2, GAPDHP1, RP11-500M8.7, IRGM, SH2D7, LMNTD1, RP3-499B10.3, RPL21P18, MTND4P15, PNLIPRP1,
RP11-302F12.1, AC092155.1, RPL23AP37, GAPDHP52, CLEC17A, PLEKHG7, RS1, TRAF6P1, RP11-234B24.6, ACTG1P14, CTB-159G17.3, MTCO1P24, NPB, RP11-365F18.1, GDF5-AS1, SPDYE7P, RP11-481E4.1, RD3, GAPDHP74, AP000687.1, HDDC3, RP11-136I14.3, AC060834.2, RPL23AP35, DEPDC4,
AC010287.1, AC026369.1, OLA1P2, ENPP7, RP11-734J24.1, DPF1, OR7E37P, KCNA7, EXOSC1, RP11-159K7.1, RP11-112N19.2, ZCWPW2, PPIAP29, GDF9, RP3-449O17.1, RP11-777J24.1, GAPDHP25, NOXRED1, FTH1P23, RPL21P44, PAM16, AC002075.4, GABRA1, PRODH2, PMS2P9,
CTD-2192J16.15, GPD2, CLK4, UCP3, RP11-411B6.6, RP11-69L16.5, SCN11A, PURG, GAPDHP38, AC007679.1, NAA11, RP3-340B19.2, RP11-244E17.1, RP11-754I20.3, CDH18, NAIF1, SYCP2L, RPL39P5, ANKRD20A9P, RWDD1, OAZ3, ZNF260, LHFPL3, SPATA33, NANOGNB

Transcription factor: MESP2 (mesoderm posterior bHLH transcription factor 2)
